B3GLCT (Homo sapiens): relations recorded in curated interaction databases

B3GLCT interacts with ADAMTS1 (BioGRID) [PMID 33961781]; ADAMTS13 (BioGRID) [PMID 33961781]; ADAMTS18 (IntAct/BioGRID) [PMID 28514442, 33961781]; ADAMTSL1 (IntAct/BioGRID) [PMID 28514442, 33961781]; AK1 (IntAct/BioGRID) [PMID 26496610]; ALPG (IntAct/BioGRID) [PMID 28514442, 33961781]; ASXL2 (BioGRID) [PMID 33995658]; C6 (IntAct/BioGRID) [PMID 28514442, 33961781]; CALR3 (BioGRID) [PMID 34079125]; CCL3 (BioGRID) [PMID 33961781]; CEP43 (IntAct/BioGRID) [PMID 26496610]; CFP (IntAct/BioGRID) [PMID 28514442, 33961781]; CTSE (IntAct/BioGRID) [PMID 28514442, 33961781]; ELAVL1 (BioGRID) [PMID 19322201]; EMC2 (IntAct/BioGRID) [PMID 26496610]; ERBB3 (BioGRID) [PMID 26186194, 33961781]; H1-2 (IntAct/BioGRID) [PMID 30021884]; IDS (BioGRID) [PMID 26186194, 33961781]; KAT6A (BioGRID) [PMID 33995658]; KIF2C (BioGRID) [PMID 35831314]; LRRC59 (BioGRID) [PMID 34079125]; MARCKS (BioGRID) [PMID 35831314]; OGT (BioGRID) [PMID 32994395]; PAPLN (IntAct/BioGRID) [PMID 28514442, 33961781]; PDGFRA (BioGRID) [PMID 33961781].
B3GLCT interacts with PDIA4 (BioGRID) [PMID 34079125]; PTCH1 (BioGRID) [PMID 26186194]; PTPRK (BioGRID) [PMID 26186194]; SCGB2A2 (BioGRID) [PMID 33961781]; SMC6 (IntAct/BioGRID) [PMID 26496610]; TAFAZZIN (BioGRID) [PMID 26186194, 33961781]; TGOLN2 (BioGRID) [PMID 35696571]; THBS2 (IntAct/BioGRID) [PMID 28514442, 33961781]; TMEM25 (BioGRID) [PMID 26186194].